Organism: Homo sapiens
Source: Enrichr library ProteomicsDB 2020
Set type: proteins with high abundance in a cell line or tissue by mass spectrometry
Resource: https://www.proteomicsdb.org/

Genes (185):
TUBB CSE1L RAPH1 EMP3 PLIN3 ANLN ADAT1 CDC42 TARS1 TGM2 CALR KRT2 COL6A3 TNRC18 ARF1 YAP1 ATP11A KDM6A KRT4 GPX8 KDELR2 EIF1 TXNDC5 FLNA MTIF3
AP4E1 LATS1 SNX24 LGALS1 NDEL1 CHPF2 UBE2C ASB3 HDLBP SACK1D C5 NAMPT ARHGAP39 TUBB4B PPP2R1A CKAP4 ATL3 POLI AKR1B1 PKM TTN PLS3 CBFB ARMC7 PSENEN
SEC22B THY1 COPB1 CASZ1 AHSG LAMP2 MEST HSPH1 SNX14 KPNB1 ITGB1 NEB IQGAP1 C14orf119 LMTK2 CAPN2 TSPAN4 TTC21B HYOU1 ARCN1 KRT1 ZBTB2 RASA1 FHIP2B ANTXR2
SIK2 MARCKS ADH6 NAP1L1 PGM3 EPC1 TPCN1 REST CBFA2T2 NCEH1 DNAJC6 SUPT6H SREBF2 FBXO11 SEPTIN11 SARS1 DNAJA1 CDC25B STARD13 CUL5 POFUT2 MAPRE1 HSP90AA4P PLXNA2 UTS2
HSPA8 BARD1 TAB3 ADCK1 FLG2 TBX3 PARVA IPO7 ACAT1 RAB39A LARP6 MAPKAP1 ITGA3 LYST TMEM14C PCMTD1 FCER1G PGM1 HSP90AB2P CD44 KRT10 TRIM4 DNAJB4 CLTC MANSC1
STON2 F3 ENO1 KDELR3 AJUBA FER1L4 CHN1 FAAP100 SPATA2 ACO1 GSTM3 MICAL2 RIC8A EIF1B ARHGAP29 USP40 PHF21A TRERF1 TNRC6C CSPP1 COL1A2 KDELR1 SNX3 ATP10D UBN2
EVI5 CLIC1 MYH9 ENO3 CNN3 IQGAP3 CPA4 MYO1C GTF2IRD1 ANXA2 HSP90AA1 ANXA5 NKIRAS1 CPNE1 COMMD9 NR2F2 MSH5 HSP90AB1 FPGS SENP6 POLE4 RNF7 COXFA4L3 RGL2 CLTCL1
BCOR KEAP1 KRT9 ITGA2 RNH1 ITGB8 AHDC1 ENPP1 VAMP3 PHF12

Gene set: Breast MDA-MB-231 BTO:0000815 P002743-1
